Organism: Mus musculus
Source: Alliance of Genome Resources disease annotations
Evidence codes: IEA electronic annotation; TAS traceable author statement

Associated genes (1):
- Csrp3 (cysteine and glycine-rich protein 3): implicated, TAS (Csrp3<tm1.1Rkn>) PMID:20044516 | implicated via orthology, IEA based on CSRP3 (Hsa)

Disease: hypertrophic cardiomyopathy 12
A familial hypertrophic cardiomyopathy that has material basis in heterozygous mutation in the CSRP3 gene on chromosome 11p15.
Identifier: DOID:0110318
Synonyms: cardiomyopathy familial hypertrophic 12; CMH12
Parent terms: is a familial hypertrophic cardiomyopathy
